Organism: Pseudomonas aeruginosa PAO1
Source: Gene Ontology annotations
Aspect: biological process
Evidence codes: IBA biological aspect of ancestor

Genes annotated directly (1):
- PA0310 (hypothetical protein): involved in, IBA

GO term: cellular response to hypoxia
Any process that results in a change in state or activity of a cell (in terms of movement, secretion, enzyme production, gene expression, etc.) as a result of a stimulus indicating lowered oxygen tension. Hypoxia, defined as a decline in O2 levels below normoxic levels of 20.8 - 20.95%, results in metabolic adaptation at both the cellular and organismal level.
Identifier: GO:0071456
Synonyms: cellular response to hypoxic stress; cellular response to lowered oxygen tension
Parent terms: is a response to hypoxia; is a cellular response to stress; is a cellular response to decreased oxygen levels
